NITROXOLINE
Homo sapiens, DGIdb

Targets (13):
- HTT (huntingtin): DTC
- HSP90AA1 (heat shock protein 90 alpha family class A member 1): DTC
- GMNN (geminin DNA replication inhibitor): DTC
- AR (androgen receptor): DTC
- IDH1 (isocitrate dehydrogenase (NADP(+)) 1): DTC
- CASP6 (caspase 6): DTC
- NR2E3 (nuclear receptor subfamily 2 group E member 3): DTC
- VDR (vitamin D receptor): DTC
- KDM4A (lysine demethylase 4A): DTC
- PPARD (peroxisome proliferator activated receptor delta): DTC
- SMAD3 (SMAD family member 3): DTC
- NFE2L2 (NFE2 like bZIP transcription factor 2): DTC
- BAZ2B (bromodomain adjacent to zinc finger domain 2B): DTC
